meiotic strand invasion
Nakaseomyces glabratus CBS 138, Gene Ontology annotations

The cell cycle process in which the nucleoprotein complex (composed of the broken single-strand DNA and the recombinase) searches and identifies a region of homology in intact duplex DNA. The broken single-strand DNA displaces the like strand and forms Watson-Crick base pairs with its complement, forming a duplex in which each strand is from one of the two recombining DNA molecules. This occurs during meiosis.

Identifier: GO:0000708
Parent terms: is a DNA strand invasion; is a meiosis I cell cycle process
Child terms with annotated genes: meiotic strand invasion involved in reciprocal meiotic recombination (1)
Aspect: biological process
Evidence codes: IEA electronic annotation

Genes annotated directly (1):
- CAGL0I05544g: acts upstream of or within, IEA

Further genes annotated to more specific terms (1):
- DMC1 (recombinase DMC1)
